Organism: Homo sapiens
Source: Harmonizome dataset HMDB Metabolites of Enzymes
Set type: metabolite
Association: protein-metabolite associations by manual literature curation
Measurement: association by literature curation

Genes (42):
PLA2G4A ATP11A PLA2G2F PEBP1 PEMT ATP8B4 PLA2G2E PLD3 NAPEPLD ATP8A1 PLTP ATP8B3 PISD PLA2G3 PLSCR5 PLA2G5 PLSCR2 ATP10B PLA2G2D PLA2G12B PLSCR3 PLA2G6 PLD4 CEPT1 ATP9A
ABHD4 PLD1 ATP11B SELENOI PLSCR1 ATP10D ATP8A2 ATP10A PLSCR4 ATP11C ATP8B2 PLA2G10 PLD2 PLA2G1B ATP8B1 PLA2G4B PEBP4

Set: PE(20:4(8Z,11Z,14Z,17Z)/22:5(7Z,10Z,13Z,16Z,19Z))
Link: http://www.hmdb.ca/metabolites/HMDB09440
